TTC7A (Homo sapiens): relations recorded in curated interaction databases

TTC7A interacts with CAMKV (IntAct/BioGRID) [PMID 28514442, 33961781]; CDH1 (BioGRID) [PMID 25468996]; CHMP4B (IntAct/BioGRID) [PMID 26496610]; EWSR1 (BioGRID) [PMID 29884807]; HNRNPH1 (BioGRID) [PMID 26760575]; HSPA8 (BioGRID) [PMID 33961781]; LIPC (BioGRID) [PMID 33961781]; MAPT (IntAct) [PMID 35063084]; MCM7 (IntAct) [PMID 23764002]; PI4KA (BioGRID) [PMID 35271311]; RIGI (BioGRID) [PMID 32513696]; SMARCA2 (BioGRID) [PMID 31753913]; SNX27 (BioGRID) [PMID 34315543]; TRIM25 (BioGRID) [PMID 29117863]; UBR5 (IntAct/BioGRID) [PMID 33122718]; ZRANB1 (BioGRID) [PMID 35944360].